Set: MP_VENTRICULAR_PREMATURE_BEAT
Species: Mus musculus
Database: MSigDB 2026.2.Mm, Mammalian Phenotype Ontology
Description: a heartbeat is initiated by abnormal electrical activation originating in the heart ventricles rather than by the sinoatrial node, the normal heartbeat initiator, before a normal heartbeat would occur
Exact source: MP:0009732

Members (28):
- Asph (aspartate-beta-hydroxylase)
- Bag5 (BCL2-associated athanogene 5)
- Calm1 (calmodulin 1)
- Calm2 (calmodulin 2)
- Camk2n1 (calcium/calmodulin-dependent protein kinase II inhibitor 1)
- Casq2 (calsequestrin 2)
- D830005E20Rik
- Des (desmin)
- Dsg2 (desmoglein 2)
- Gja1 (gap junction protein, alpha 1)
- Hrc (histidine rich calcium binding protein)
- Kcna1 (potassium voltage-gated channel, shaker-related subfamily, member 1)
- Kcne5 (potassium voltage-gated channel subfamily E regulatory subunit 5)
- Mecp2 (methyl CpG binding protein 2)
- Mto1 (mitochondrial tRNA translation optimization 1)
- Mypn (myopalladin)
- Nebl (nebulette)
- Nhlh1 (nescient helix loop helix 1)
- Nos1ap (nitric oxide synthase 1 (neuronal) adaptor protein)
- Obscn (obscurin, cytoskeletal calmodulin and titin-interacting RhoGEF)
- Ppp1r13l (protein phosphatase 1, regulatory subunit 13 like)
- Prkag2 (protein kinase, AMP-activated, gamma 2 non-catalytic subunit)
- Rangrf (RAN guanine nucleotide release factor)
- Ryr2 (ryanodine receptor 2, cardiac)
- Scn1a (sodium channel, voltage-gated, type I, alpha)
- Scn5a (sodium channel, voltage-gated, type V, alpha)
- Sp4 (trans-acting transcription factor 4)
- Tecrl (trans-2,3-enoyl-CoA reductase-like)
